cyclin-dependent protein kinase activity
Candidozyma auris, Gene Ontology annotations

Cyclin-dependent catalysis of the phosphorylation of an amino acid residue in a protein, usually according to the reaction: a protein + ATP = a phosphoprotein + ADP.

Identifier: GO:0097472
Parent terms: is a protein kinase activity
Child terms with annotated genes: cyclin-dependent protein serine/threonine kinase activity (1)
Aspect: molecular function
Evidence codes: IEA electronic annotation

Genes annotated directly (2):
- B9J08_002497: enables, IEA
- B9J08_004340: enables, IEA
